Turnip yellow mosaic virus (isolate TYMC): curated Gene Ontology annotations
Source: UniProt-GOA
Evidence codes: ISS sequence or structural similarity

cysteine-type deubiquitinase activity (molecular function, GO:0004843)
- P28477 (Non-structural replication polyprotein): enables, ISS
